Breast_Hedenfalk01_51genes_BRCA
Homo sapiens, GeneSigDB

List of 51 genes discriminating BRCA1  BRCA2  and sporadic breast tumors Sorted by Gene Dendrogram Order 

Tissue: Breast
Study organism: Human
Platform: Custom cDNA Array
Source paper: PMID 11207349, Supp11

Genes (44):
- AGO2 (argonaute RISC catalytic component 2)
- ISCU (iron-sulfur cluster assembly enzyme)
- SEPHS1 (selenophosphate synthetase 1)
- PFKP (phosphofructokinase, platelet)
- CBX3 (chromobox 3)
- FOXM1 (forkhead box M1)
- ACTR1A (actin related protein 1A)
- TOB1 (transducer of ERBB2, 1)
- MTMR4 (myotubularin related protein 4)
- ITGB8 (integrin subunit beta 8)
- LRP1 (LDL receptor related protein 1)
- GDI2 (GDP dissociation inhibitor 2)
- CXXC5 (CXXC finger protein 5)
- PHYH (phytanoyl-CoA 2-hydroxylase)
- SLC35B1 (solute carrier family 35 member B1)
- TP53BP2 (tumor protein p53 binding protein 2)
- MX2 (MX dynamin like GTPase 2)
- NT5DC2 (5'-nucleotidase domain containing 2)
- APEX1 (apurinic/apyrimidinic endodeoxyribonuclease 1)
- SERBP1 (SERPINE1 mRNA binding protein 1)
- PCNA (proliferating cell nuclear antigen)
- PDGFB (platelet derived growth factor subunit B)
- KRT8 (keratin 8)
- VLDLR (very low density lipoprotein receptor)
- SPHAR
- PPP1CB (protein phosphatase 1 catalytic subunit beta)
- COMT (catechol-O-methyltransferase)
- COX6C (cytochrome c oxidase subunit 6C)
- CDK4 (cyclin dependent kinase 4)
- ILF2 (interleukin enhancer binding factor 2)
- ZNF22 (zinc finger protein 22)
- ST13 (ST13 Hsp70 interacting protein)
- CTPS1 (CTP synthase 1)
- RBL2 (RB transcriptional corepressor like 2)
- CAD (carbamoyl-phosphate synthetase 2, aspartate transcarbamylase, and dihydroorotase)
- OAZ1 (ornithine decarboxylase antizyme 1)
- YBX3 (Y-box binding protein 3)
- GNAI3 (G protein subunit alpha i3)
- CDC123 (cell division cycle 123)
- KDM1A (lysine demethylase 1A)
- C1GALT1 (core 1 synthase, glycoprotein-N-acetylgalactosamine 3-beta-galactosyltransferase 1)
- XRCC6 (X-ray repair cross complementing 6)
- MCM7 (minichromosome maintenance complex component 7)
- ZFP36L1 (ZFP36 like 1 zinc finger CCCH-type)
